# MAZ (MYC associated zinc finger protein)

Organism: Homo sapiens
Source: ChEA3, ARCHS4 co-expression library
Content: the 300 genes whose expression follows the factor's most closely across public RNA-seq samples

Co-expressed genes (300):
U2AF2, FBXL19, TRIM28, PRRC2A, EEF2, HNRNPL, ZNF598, HNRNPUL1, PRPF19, MTA1, ZNF512B, LMNB2, IRAK1, HDGF, NACC1, PRKCSH, SCRIB, TRAF7, CARM1, ZNF768, SMG5, HCFC1, INTS1, KDM5C, NELFB,
FBRSL1, E2F1, H2AX, INCENP, DAZAP1, UPF1, AKT1, BAG6, ATAD3A, CLUH, TAOK2, VARS1, SF3A2, RAVER1, RNF40, CENPB, SCAF1, SSRP1, EIF4G1, GANAB, PCNX3, ERF, PTPA, ILF3, IRF2BP1,
MTA2, PPP6R1, SMARCD2, STRN4, APH1A, HIRA, UBTF, NEURL4, MYBBP1A, GCN1, REPIN1, MYBL2, TCF3, RCC2, LMNB1, POLD1, PKN1, BTBD2, RANGAP1, INPPL1, PRR12, ANAPC2, SBF1, CAPN15, ARHGDIA,
SLC25A10, RECQL4, ATXN2L, PRRC2B, GNB2, TTLL12, CHERP, DUS1L, ATXN7L3, PES1, FKBP4, CPSF1, STK11, SREBF2, MBD3, PRPF8, GTF3C1, SENP3, SLC4A2, RNF187, SNRNP70, ZC3H7B, KLF16, CAD, KIFC1,
DVL1, ALYREF, PIEZO1, TMEM259, BLTP2, CIZ1, UBA1, SRRT, TELO2, DCAF15, CIC, LRRC59, ACIN1, NUP210, HNRNPAB, SF1, NOC2L, SF3A1, UBE2M, MOGS, PIK3R2, USP5, CSNK1G2, YBX1, NOP9,
SETD1A, EIF3B, PSMD3, FBRS, RAD23B, ANKRD52, PKD1P1, FUS, WDR5, NCAPD2, SLC2A4RG, LARP1, PPP1R9B, RPS2, POM121, MAP2K2, ZNF703, SZRD1, GSK3A, SART1, CCAR2, KMT2B, ZNF282, DDX54, CDK16,
GATAD2A, AKT1S1, TSSK5P, SYMPK, PLCG1, FOXM1, PBX2, NCLN, PCBP2, H1-10, POLRMT, WIZ, MEN1, EIF3C, UBQLN4, ZNF865, BOP1, CDT1, RAB1B, PKN3, LONP1, SAPCD2, ZNF787, ARFGAP1, POLE,
MLLT1, RPL7A, DHX37, INO80E, RPL8, TRRAP, TNPO2, CNOT3, LSM14B, SRCAP, EEF1G, REXO1, RPS2P5, TAF15, KHSRP, HNRNPUL2-BSCL2, XAB2, THOP1, CPSF7, SEC16A, RCC1, SAMD1, LRP3, DNM2, RPL23AP42,
RAI1, PKMYT1, ATN1, EIF5A, IPO4, ENTR1, RAB35, NSD2, SRRM2, MGAT4B, SNRNP200, KMT2D, NT5DC2, NDOR1, CERS2, DDX11, SUPT6H, MDC1, CHTF18, ANP32A, PYGO2, SF3B2, TFDP1, TBC1D10B, SND1,
TNRC18, ZNF777, SLC1A5, GLYR1, SMARCA4, CTDNEP1, ABL1, AP3D1, ZNF664, FAM168B, GNB1, KPNB1, GIGYF1, SEPTIN9, LRFN4, RPL4, SLC27A4, CCDC85C, RAC3, PGAM5, CHD4, TKT, EIF4H, GOLGA2P7, TBC1D9B,
XRCC3, UBE2S, SNRPA, EDC4, PPP1R14B, RPL29, PFKL, ARF3, PELP1, CDC25A, B4GALT2, USP19, DDB1, ZDHHC8, JPT2, SLC7A1, GIPC1, MARK2, GIT1, SH3GLB2, AHCY, FASN, RPS17, NCOR2, AP1S1,
PTMS, MCM5, CHAF1A, ELK1, STIP1, RABL6, RBM15B, SF3B3, LDB1, SH3GL1, ATF4, LZTS2, EPHB4, YKT6, LRRC45, SMC1A, TRAP1, PRMT1, CAPNS1, P4HB, CBX2, SKI, TOMM20, PHB2, FAM120A
